Organism: Homo sapiens
Source: Enrichr library HuBMAP ASCTplusB augmented 2022
Set type: marker genes of a cell type
Resource: https://hubmapconsortium.github.io/ccf-asct-reporter/

Genes (105):
A2M ACKR1 ALDH1A1 AQP1 AQP9 BMP2 C1QA C1S C3 C5AR1 CCL14 CCL18 CCL19 CCL2 CCL21 CCL8 CCN4 CD14 CD163 CD209 CD34 CD68 CDH5 CHI3L1 CMKLR1
COL1A2 COL3A1 CRYAB CSF1R CSF3R CX3CL1 CXCL1 CXCL11 CXCL12 CXCL9 DAB2 DES DKK2 DLL4 ERG F10 FABP4 FMO3 FPR1 FRZB GAS1 GFRA1 GJA1 GPNMB HGF
HSPB7 IDO1 IGF2 IGFBP5 IGFBP7 IL33 IL3RA IL7 IRAK3 KDR LAMP5 LTF LYVE1 MAOB MEDAG MMP14 MMP2 MMP9 MSR1 NNMT PDGFRA PDGFRB PDPN PECAM1 PLA1A
PLA2G4A POSTN PRKG1 RAMP2 RAMP3 RUNX1T1 S100A8 SELE SERPINF1 SFRP2 SFRP4 SLC22A3 SLCO2A1 SLCO2B1 SOX17 SPARC STAB1 SYNDIG1 TAGLN TEK THBS2 THY1 TIMP3 TLR8 TNC
TSPAN7 TWIST2 VCAM1 VCAN VIM

Gene list: T Cell Zone Reticular Cell - Lymph Node
